Organism: Homo sapiens
Source: Enrichr library Rare Diseases AutoRIF ARCHS4 Predictions
Set type: genes associated with a disease
Resource: https://amp.pharm.mssm.edu/geneshot/

Genes (200):
CMPK2, SLC43A3, OAS3, TAP1, SLC2A6, UNC93B1, AP5B1, RAPGEF1, PARP10, SBNO2, APOL6, IFIT2, TRIM25, IRF1, IFI30, NFKB2, MYO9B, CD274, HLA-A, TNIP1, ISG20, PFKFB3, TICAM1, CD4, STAT5A,
CD53, GPR132, MYO1G, ADGRE2, C1QC, IL27, LILRB1, ARAP1, LCP1, CHST11, TNFAIP2, ACSL1, C3AR1, FCGRT, OAS1, AOAH, TYROBP, FCER1G, MSC, PLEKHO2, GRN, ARHGAP30, PLAUR, GBP1, OAS2,
CD40, IL15RA, CSK, GPR84, LGALS9, MX2, TRANK1, SPI1, TYMP, N4BP1, MX1, RPS6KA1, SAMD9, CD163, IFIH1, OASL, TNFRSF14, AMPD3, TRAF1, PIM3, LILRB4, IRF7, HCLS1, HCK, ZNFX1,
PIK3R5, ITGAX, NOD2, PLEKHO1, ADORA2A, RIGI, SOCS1, OGFR, HLA-DRB1, LILRB2, STX11, STAT2, TRIM22, THEMIS2, GRAMD1A, LYN, MGAT1, CMTR1, TLR2, SIRPA, PTK2B, EHBP1L1, CH507-9B2.1, RSAD2, IFI44,
PTPN1, ACOD1, IFIT3, CYTH4, IL1RN, SOCS3, PARP14, ICAM1, MPEG1, NINJ1, CTSS, ELL, ADCY7, EPSTI1, NLRC5, CSF1R, RHOG, EMILIN2, IL10RA, IFIT1, SLAMF7, APOL3, VAV1, ADAR, ADPRH,
FMNL1, ELF4, MMP19, MAPKAPK2, LITAF, CCR5, PSAP, NCF1, DTX3L, NPL, CTSZ, CXCL11, GMIP, SLC15A3, CCRL2, CCR1, CYTH1, HLA-B, SIGLEC1, STAT6, TNFAIP8, CYBA, DDX60L, LILRB3, SOD2,
IRF5, BCL3, OSCAR, RELB, MAN2B1, CASP5, PI4K2B, ARHGEF2, FCGR2B, TCIRG1, SLAMF1, DOCK2, PILRA, LAPTM5, NCF2, WIPF1, NFKBIE, CD48, TLR4, MOB3C, RAB35, PIK3AP1, PPP1R18, RIPK1, TNFRSF1B,
RNF213, NFKB1, DHX58, CYBB, CD80, IFI35, GBP2, VASP, EHD1, STAT1, IFNGR2, ZC3H12A, CD86, SQOR, NADK, LAP3, LCP2, PRKCD, NCKAP1L, CD68, PARP12, HELZ2, RNF19B, SIGLEC9, PML

Gene list: Aicardi-Goutieres syndrome
